PASK (PAS domain containing serine/threonine kinase)
Homo sapiens, KEA3, STRING library

Content: functional partners from STRING

Associated proteins (3127):
RHOF, FBXL9P, ZNF776, JAK1, PRP4K, DNAH6, BMP6, EPM2A, ZNF606, PTPRA, RERG, ARF4, ZNF438, SLC2A5, BMP5, CALM3, TGFBR2, SLMAP, FOXH1, SYNJ2, IL2RA, LRRC59, EFNA1, FOXD4L4, TPTE,
PPP6C, MAP3K20, CUL4A, HERC6, DUSP4, CST1, MAPKAP1, PDIA3, CIB2, PDIA6, GRIP2, ZNF215, TXNRD1, SGK1, LRRTM2, ZNF513, CHP1, FER, DDX6, PTPN5, ZSCAN18, DIS3, NMRK1, HUNK, WWC2,
ZNF639, FEM1C, TGFB3, PCSK9, ZNF791, DAPK1, CORO2B, RHEBL1, ZNF649, STXBP5, PRKAG2, VRK1, FOXN2, PLCB1, FOXF1, DOK2, ZNF347, STXBP3, PTPRR, ZNF493, ZNF331, DUOX2, PLAG1, FAM174C, EIF4ENIF1,
ZFYVE19, ZSCAN23, FKBP5, VAV2, SHANK2, KIF4A, TGFB1I1, FOXJ3, LNX1, PLRG1, MAP3K4, NCF1, ATP13A1, ARPP21, PPP1R12C, RFC2, ZSCAN5B, ZNF622, SOX13, ANKRD49, CMYA5, ZNF90, CCNG2, ATP2A3, CCNC,
ZNF430, KDM2A, DYRK1B, ROR1, ZNF101, TEN1-CDK3, ZNF529, NIBAN3, ROCK1, AK3, ZNF563, PDILT, GAS7, RANGAP1, FOXP2, PAAF1, POTEF, ZNF799, PTPN22, SOX9, ZNF16, TSSK4, RAC1, HUWE1, ZSCAN9,
ZNF738, GDF1, YTHDF3, ARX, PTPRK, SLC11A2, CNBP, PDLIM5, YWHAG, ESPN, BIRC7, MYSM1, PRPF3, ZNF717, MSANTD1, H4C1, ZNF76, AIF1, NFKBIZ, PRKACG, LRRC37A, FKBP2, BRWD3, ZNF568, DUSP16,
INF2, PRKCQ, EFCAB3, FOSB, SCYL2, DUSP26, PPM1N, FEZF1, RHEB, WASL, RNF40, ZBTB39, CDK18, HIC1, ZNF713, RND2, NMRK2, ZNF408, CSNK2A1, RHOC, RSU1, ATXN2, ZNF14, ZNF586, EGR3,
SLC9A1, FOXI1, HSPA1L, PTK7, ZNF491, HUS1B, ZNF670, ZNF275, DSG2, ZNF551, MED13, CYTIP, ZNF239, CNBD2, UBE2D4, PDP2, SHC3, ZNF765, MYL1, ZNF784, RGS5, CDK19, ANKRD30BL, IGLL5, EFTUD2,
IKZF3, HSPBP1, DNAJC10, ZNF280B, ZNF620, ZNF256, NACC2, ZNF583, FYN, HDAC5, GDF10, CNTRL, HNRNPAB, TAB1, HSPB1, OBSCN, POLI, MCM5, BRWD1, RGS6, ARL3, FBXL13, MARK3, KRABD4, UBE3A,
ZNF276, ASCC1, LRRC61, LEFTY2, HSPA8, ACTL6A, CDC25C, RPS6, LRRC26, ZSCAN31, ZBTB8A, ACTR3, NOX5, FLRT1, PPP2R5C, LRRC4B, SENP5, ANKS6, STRADB, SEL1L2, ABL2, FRS3, ZNF860, LINGO1, XPR1,
EIF4B, HSPA13, PLCG2, ZNF557, CENPA, ZNF660, LPXN, HSPA2, FOXI3, UBR2, KIDINS220, ZNF708, SGK3, ARRDC5, LRRTM1, NFYA, BATF3, RHOU, ZNF773, PRPF6, IRAK1, LRRC18, CSK, KCNIP3, ZNF114,
ZNF420, MCM8, ZNF383, PSD, ANKRD50, STXBP6, MCM4, FOXN1, AASDH, PTPRU, AK8, FIGNL1, ZNF701, ZNF460, SETD1B, ARHGAP42, P4HB, DNAH2, ZBTB16, MAP2K1, CPN2, ANKK1, ASB9, CREB5, MECOM,
WDTC1, ZNF296, ZIC2, LRRN2, UBL4A, RASL11B, PDZD7, NES, HSPA9, UBE2G1, UBE2L3, GTF3A, KIF5A, PIK3CG, MCMDC2, AXIN2, SLC9A8, FKBP1C, BLK, ESCO2, RAD17, PKN3, H3C15, POMT2, SIK3,
MZF1, ZNF112, SOS1, RALA, ANO9, ZNF175, CHUK, MAPK7, INHBC, UBE3B, NEDD8-MDP1, LRGUK, KANK2, ZNF507, CDKN2A, INSRR, EPHA7, ZNF485, HSPG2, INPPL1, SYNRG, TLR8, POTEH, EGFLAM, H3-7,
NFKBIE, WWP1, BCL11B, MAG, H4C4, ACACA, ZNF143, SHPRH, FOXP3, INPP5D, PKM, WDR31, INHBE, RALY, ZNF526, MCM2, SP7, TTK, CALML4, STYXL1, ZNF423, NFKB2, ZNF577, GATA5, ATP13A4,
H3-3B, MAP3K15, PRC1, GP1BB, AZI2, ANKRD28, LRRC58, LRSAM1, FRAT2, HMCN1, RGS19, UBD, APC2, SLC12A1, ZNF592, LRRC23, LRP2BP, PPP1R3C, FOXK2, DUSP29, E2F5, MYO16, DUSP12, NFKBIA, ANK1,
ZNF263, ZNF594, GYS2, PLCD3, ANKRD27, LIMK1, ZNF800, RGS13, H4C6, PPP1CA, ZNF197, PTPN9, CD22, ARF6, PIK3CB, CDC37L1, FOXO6, REM1, ZNF737, ANKRD10, PFKFB2, NEK7, SLIT2, FRK, KANK1,
ZNF714, MYL10, FRMPD2, ZBTB9, HDAC3, CDC42BPG, OAT, DOCK4, ZNF223, ZNF43, ZNF483, ZNF486, HNRNPA1, E2F3, BMP8A, ZNF691, BARD1, CUL5, CHTF18, EPHB6, SNRPA1, IKZF1, ANKAR, GRAP, LRRC17,
LONRF2, CDCA5, GDF11, ASB6, ADGRA2, PPP2R3A, WDR5, BDNF, ZNF23, DCN, ZNF664, NEURL1, ZFP30, ZNF576, KDM6B, PEX1, NFKB1, HNRNPCL1, ZNF84, ZNF680, CABP1, ZNF431, ARL10, ACTL9, OR5M3,
RPTOR, FOXA2, JAZF1, SOS2, FEZF2, PKIA, DNAJC6, LAS1L, PTPN23, H2BC12L, PROX1, ITSN1, PSD4, TRRAP, PRKG1, IRS2, CCNA1, USH1C, ZNF853, ZNF189, PDLIM7, LRRC8D, EYS, ORM2, SCAP,
ZNF710, HSF1, PHF8, PRDM4, AQP3, POTEJ, HJURP, WSB1, GSTM2, KCNH5, HIVEP1, ZFP90, INHBA, ARL9, MIB1, SURF6, HNRNPA1L2, PEX11A, PHLPP2, HIPK4, VTN, ZBTB10, ARL5A, KRT8, FOXB1,
MAP2K7, TAOK1, EIF4G3, PTPRQ, ZNF362, PRDX1, ACTL10, ZNF827, CCNB3, ZNF589, ZNF786, ACTRT1, OPHN1, RTN4RL1, HIPK3, GPD1, GDF15, RRM2B, UBE2O, DNAAF1, RCBTB2, HERC4, MAP3K5, ACTR1A, SEC61B,
GCK, ARHGAP11B, ZNF487, ZNF624, NAP1L2, PRKAR1B, DNAJC1, ZNF764, LRRC8C, ZNF354A, ZFP1, CUL1, PTPRN, HSD11B2, HNRNPDL, H4C11, DUSP13B, RCCD1, ARL16, ARFGEF1, CHEK2, PLCB2, ZNF565, RIT1, HELZ2,
ZNF865, CALML3, HUS1, CLK1, ZFP28, ABHD17C, TENT4A, H4C16, PARD3B, ULK3, MAPK4, ANKRD39, ZNF850, TEC, KLF15, CFL1, ZNF596, ATP2B2, AKT2, MYL9, CCNO, DNASE1L2, PRKACA, CSNK2B, SP2,
GATA6, KSR2, CCNP, LRMDA, ZNF667, FOXD1, CSNK2A3, ACTA1, CALM2, ACVR1, PXN, GDF9, GRAPL, STK32A, PIM1, ZNF17, TXN2, EIF4G1, BRD8, ATP2A1, ATP10A, SCAND1, LRCH2, HMCN2, ZNF155,
BRD4, WSB2, BMP4, ERN2, ZNF816, TRIP13, ZNF678, ZBTB24, HEG1, IGHV3-43D, ESPNL, ARHGAP26, ZBTB6, ANKLE1, TAS1R3, NTRK3, SRC, ZNF34, ZNF225, RASGRP4, HFE, STXBP1, AQP9, OSR2, ULK2,
ABL1, UBE2E3, ZNF543, ARL4D, FOXD4, ZNF449, CTR9, HK2, RGS2, HIVEP2, AURKB, RABGEF1, PI4KB, ZNF248, ATXN2L, ATP2A2, ZNF480, WNT7A, TMX3, TSSK2, EXO1, RPL10L, ZNF33B, ZNF879, FOSL1,
CYTH4, YWHAZ, BIRC2, RASGRP3, ALG11, FMNL1, ZNF432, ANKRD54, PID1, LRRC66, ZBTB11, HECW2, SP5, GNB1, FOXC2, ZBTB45, TRMT2A, IGHV3-11, PRKAG3, MXRA5, ZNF267, RAD21, SOX30, HRAS, DCTN1,
TESK2, ZNF627, SOX6, KIFC3, KANK3, CSNK1G1, PPP2R5B, LRRTM4, ZNF154, RAB3IL1, PPP2R2A, KLHDC1, LRIT1, TTC28, ATP8A1, PPP1R3F, ATCAY, BMP8B, EFNB3, NRARP, BMP10, ALG2, ZNF878, RGS11, ASPM,
PRKCE, ARL15, PRKN, HDAC10, EPHA4, ZBTB34, ZNF775, FOXD4L1, ZBTB17, EFCAB6, FOXP4, BMP2K, HIPK2, ACVR1C, ATP13A3, CEP97, FOXP1, RALGPS1, ZNF788P, MARK4, SPNS3, KLF4, GPN2, ZBTB12, ARF1,
BOLL, FOXR2, PRDM15, CABP7, ZNF440, PBRM1, GOPC, SLC2A8, DAAM2, UCK1, SNX2, LRRC4C, NFKBID, ALG1L2, ZNF10, ZKSCAN4, ZNF619, ANKRD26, KIF4B, CDC6, SHC1, SUGT1, YTHDF2, RAD50, DAAM1,
NAP1L3, BRPF3, ZBTB33, UCK2, GFI1B, ARAF, ZFP64, HSPA4, ZFP42, TBC1D2, ATG4A, PLCG1, RAB4A, WNT9A, PTPRZ1, A1BG-AS1, SLF1, PIDD1, ZBTB20, UBBP4, PIM2, IGHV3-15, PPP1R12A, RHOJ, UBE2L6,
DDX20, CSNK1A1, RPGR, FLCN, ANKRD7, ZNF599, TSKU, AMBRA1, ZNF573, BMP7, LRRC43, ZNF852, NOX3, OCM, GRAP2, TLR5, TXNDC11, ASB13, ZNF286B, ACTB, SDHD, EDNRA, TPBG, BCL11A, LRRTM3,
GLI3, YWHAB, SPO11, STXBP5L, UBE2D1, CDC42, ZNF846, ZNF581, ADK, FBXO8, RPS27A, ARHGEF28, NFKBIB, LRTM1, PRDM13, ZNF333, ZNF75D, KLF11, ZFP69, POP4, H4C2, ZNF567, DNAJC2, ERLEC1, PTPRB,
CDC20, ANKRD23, CERS1, TXN, ZNF705A, KIF16B, MFHAS1, UACA, SSH2, YWHAH, TLR10, CDC37, ZCRB1, UBE2B, LTK, ABTB1, RFC3, RASL11A, ZNF287, EFNA3, RPL31, ZNF655, ATP4A, NUDT12, FLII,
DRC8, KLHL29, ZNF416, ARL4C, LRFN3, ANKRD30B, PTPN7, PLCZ1, EIF2AK4, UHMK1, H3C11, ANKRD44, ZNF814, E4F1, ZNF345, IQSEC3, LMNA, FBXL15, ZGLP1, ZNF862, LRRC37A3, ATP2B4, MEF2D, RAD51, WEE1,
EIF4A3, LYN, PARD6A, ATP1A1, AMN1, GDF3, ZNF254, AGO1, CBLB, RESP18, ATP2C1, SLC37A1, PDZK1, FOXO3, CFL2, DYRK3, KIFC2, ZNF777, ZNF629, ZBTB7C, ASB1, ZNF407, PRDX3, DUSP19, PPP2R2C,
ZNF25, KMT2E, LRRC9, RABEPK, WWC1, BMX, LRRC10, RAP2A, ADCK5, ZNF81, REC8, MYL7, HDAC7, CABP5, ZNF212, CHMP3, FBXL4, COL28A1, DNAJC27, KNTC1, EGR1, FOXE3, XRCC3, ATP11B, CCNE1,
ZBTB25, BATF, ZNF766, RRAS, KIAA1614, KCNH6, ZNF787, ACVRL1, DUSP5, ISLR2, ZNF142, NEDD8, MATK, CKAP5, TLR2, PAK5, ANKRD66, TSSK3, NFYC, BRD2, SIRT1, ZNF195, DSG3, ZBTB7A, SIX1,
RAD23B, ATP2B1, CCT7, PPP1R16B, TSC2, ELMOD2, LRG1, MSTN, ZNF141, MFSD1, SGK2, ZNF415, ZSCAN2, ZNF727, MYL11, RXFP2, SOX17, DAZL, RAF1, VPS8, EIF1AX, H2BC12, TNNC2, PAIP1, MED13L,
DOK6, NEK9, GATA1, ZNF705B, GATA2, TRIO, MARK1, ZSCAN32, FOXA1, HSPA12A, ZNF549, SLC9A6, ZFYVE1, BUB1, ARL17B, CDC14A, KCNH3, RAC2, BCL3, ZNF785, ZNF611, ALG1L1P, ZFX, ARL14, SP6,
RASL12, POGZ, RAP1A, ZNF414, CDK15, ZNF100, KLF5, DIS3L2, MYO3B, XRRA1, MAP3K11, ITSN2, ATF3, HNRNPA0, CHRAC1, DNAH9, ZNF224, UBQLN1, RRAS2, BOLA2B, ZNF329, MYL12A, ZNF48, KCNH2, RAD51B,
ISG15, THAP12, ZNF506, TP53RK, NFYB, ALG1, PDZD11, ZNF600, IKZF2, SOX4, PVALB, SMARCAD1, PFKFB4, ZNF587B, TBC1D31, UBA2, PBK, TLR7, MAP3K9, ZNF230, ZBTB46, CPOX, STAT6, ATP8B3, ZNF528,
SASH1, ZNF772, SETD1A, SLC2A12, HERC2, KRAS, FAM120A, NAIP, LRRC10B, GPI, H3C3, ANKRD52, H3C10, RASL10B, UBE2E2, ZNF587, TXNDC9, NRAS, ZNF117, PCK2, TXK, ZNF300, REPIN1, IQSEC1, CUL4B,
TLR6, LEFTY1, BATF2, ZNF492, ACTBL2, NUP37, PHKB, ZNF398, CENPE, YTHDF1, MYO1G, PSMB3, OCM2, DUSP14, RHOBTB2, LRCH1, HK3, ZNF2, GLI1, XRN1, SREBF2, ZNF334, FBXL14, ANKRD6, PSD3,
ARHGAP27, ZNF8, JDP2, PLCL1, PPP2R5E, CFAP141, GPSM1, HPCAL1, ERAS, ZNF512B, ZNF468, PDLIM3, INPP5J, RASGRF1, PTPN4, EIF2AK1, SAMD5, ZNF320, ATP2B3, ZNF79, LRRC8B, MED15, ZNF470, KDM5A, ZFP2,
KDM7A, KMO, CACUL1, XRCC6, SLC2A2, CALML6, UBR1, ZNF546, ZNF630, FUT2, AARS1, ALK, ZNF284, PPP1R3D, ASB10, GBF1, FOXO1, ANKRD63, ERP27, VAPB, DNAJA2, ITK, ZNF69, ZNF644, ZBTB26,
LRTM2, ZBTB8B, SSH1, H4C9, ZNF341, ZNF121, ZNF552, PRKCI, ZNF684, PKN1, BAZ1A, ZNF570, PRKDC, ZNF521, KCNIP4, MAP3K7, ARL8A, CEBPA, EPHB1, MRAS, SP8, PRKG2, HSFX2, HDAC4, RPS6KA3,
NADK, IRS4, DDIT3, MAP3K21, PRDM10, FRAT1, ATP6V1A, CEBPG, PTPRJ, RHOH, ZNF610, CTTNBP2, RABL2B, RAI14, ZNF234, ULK4, ZNF682, YAP1, ZNF488, DNAH17, ZNF607, RFC5, ZNF317, HDAC8, SYNPO2L,
SOX8, TXNDC2, AARS2, IKBKE, VSNL1, NAP1L5, HSPA6, STAG2, UBE2D3, ZNF518A, H4C8, OBSL1, ZNF200, DNAH3, ARL5C, SNX12, PP2D1, ZNF676, MYO1H, BAZ1B, GUCA1A, TTBK1, RAD23A, RBM3, AANAT,
HSPA1B, FGA, ANKRD36, ZNF45, CHKB, NME2, MTF1, CASK, AIF1L, ZNF180, CIB1, MPDZ, KANK4, UAP1, IGHV4-38-2, FOXC1, GLI4, TYRO3, LIG1, MAP3K3, KIFC1, SLC2A7, NAP1L1, JUNB, LRRC19,
DUSP21, ASPN, ANKS3, ATG7, NCBP1, NCALD, CDKN3, KLF6, TNNC1, ZNF235, PTPN11, ZNF578, ZNF735, MAP3K2, CEBPE, ARL13B, APAF1, FLRT3, ZNF687, SOX12, PATJ, RCC1, HERC5, MON2, CHKA,
HPCA, EPHA3, ZIC1, PRKAR2B, UBC, GZMK, KRABD1, RAB9B, DOK3, LRIT2, HERC3, NLRP11, SOX14, ZNF99, UBL7, SP4, MYNN, PTPRH, ZNF266, BRSK1, HPCAL4, NME1, RIPK4, BAZ2B, EPHA10,
PLAGL1, MAGI3, HDAC1, PTPN1, KLF14, ZNF584, TLR3, STK40, ZNF471, ZNF184, PAK4, ANKRD36B, ANKRD29, SH3PXD2A, ECT2L, DCAF11, EPHB3, HNRNPD, ZNF354C, BGN, SOX10, ZNF679, ZNF554, LDB3, NOX1,
KRABD5, VPREB1, BIRC6, ZNF433, PDIA2, CIT, UAP1L1, PTPRE, ROCK2, LONRF3, HCN1, PHLPP1, MELK, MAST1, STXBP2, CLK3, TLR4, TUT4, LRIG2, TUT1, ZFP69B, FOXK1, PFKFB1, NUMBL, PTPRS,
CETN3, PARD6B, ZNF837, ZNF548, ZBTB4, ATP13A2, MAPK13, ZNF18, ZNF441, EPS15, LNX2, USP6, ANKDD1B, DRC5, SH3PXD2B, ZFPM1, PNPLA6, IRS1, MED14, SOX2, JUN, XIAP, ZNF532, PSG4, CYBB,
RALYL, FKBP3, ACTL7A, TAF6L, SLIT1, ZNF44, MYO9B, ARL4A, UBE2T, CUX2, LRRC20, PPM1F, STYX, PDK2, SLC2A3, ZNF821, ZNF3, ZBTB49, TMX4, ZNF721, ARHGEF11, ATP5F1B, KDM5B, RHOBTB3, E2F4,
CRKL, EXOC6, LRIG3, NTRK1, ZNF83, ISLR, SOX11, ARL6, VRK2, ZNF319, FOXB2, SOX15, SLC12A9, RACK1, SRSF10, FOXD4L3, ZIC5, ZNF425, ZNF705D, MARK2, FKBP11, EMC1, ANKRD45, TRAPPC6B, RASGEF1B,
ZNF662, FOXD2, EPAS1, MEF2B, NEK6, MAPT, IMP4, ETNK1, ANKRD20A4P, JARID2, BIRC8, TPTE2, PRDM6, SPG7, SFN, ZNF174, POTEM, DUSP8, INHA, TNS4, KAT2A, CECR2, HK1, BUB1B, LRRC37A2,
KLF10, FOXQ1, SHF, RAB9A, CAP1, ZIC3, AFG3L2, ZNF728, LRRC15, ZNF322, SLC2A4, TRPS1, ANKRD20A2P, LMNB1, ZNF654, ZNF541, FHDC1, TSC1, PTPRF, UBLCP1, PGM1, PPP1R3E, FOSL2, ZNF7, ATG4D,
TRIM41, ZNF544, HSF2, SPNS2, CRK, VPS35, NAP1L4, PDX1, EFHB, ZNF26, ZSCAN21, ZFP3, ALDH18A1, ZNF514, ZNF681, FMOD, TNNI3K, DOK1, LRRN1, ZNF419, ZNF70, ALS2, LCK, R3HDM1, IRAK2,
PPM1G, PRDM16, AK9, LLGL1, SPNS1, PLCD4, TGFB2, EFCAB11, GSK3B, H3C14, RAD9B, GPSM2, PDIA4, ZSCAN5DP, RAD51C, DUSP18, PDLIM4, EEF2, LUM, SP9, HELLS, ZNF98, TSSK1B, AXL, BMP15,
EFNA5, PTPN12, SNX4, RBAK, RAD51D, CEBPB, ZNF214, SIRT7, SYK, PTPN18, DIRAS3, PTPRO, ZBTB44, ARRDC3, PPP1R3A, TNKS, GZF1, GLIS1, LRRIQ3, ZNF292, ANKRD1, MPHOSPH8, RGS16, ZNF510, ZFP62,
ANKS1B, ANKRD53, CAT, POLH, SRCIN1, KIF17, UBQLN3, RHOA, ZNF891, MAP3K1, EFCAB7, KLF12, SLC2A14, PLCE1, GLIS3, ARL8B, VDAC2, BRAF, MYL3, KLF1, NFATC4, TESK1, VAPA, ATP1A3, ANKRA2,
HECW1, BTK, DIRAS2, UBE2Z, BRDT, ZNF653, IKZF5, GYS1, PPP1R7, INPP5K, ZBTB38, LRRC38, DNAJA1, PTPN21, UBB, HYOU1, YY2, ZNF555, ZNF747, ANKRD22, TANC2, PPM1A, POTED, ARRDC1, NYX,
ZAP70, ARHGEF3, PLAGL2, BCL2, TBC1D2B, ASZ1, MAPK1, ZNF580, NTRK2, MAPRE1, RGS17, GAPVD1, DNAH5, ZNF232, FBXL17, RND3, ZFP37, EIF4H, ZNF536, ZNF614, ZNF781, ATP7A, BCL6, AEBP2, CCNB1,
PPEF1, ZNF165, PDP1, YES1, ZNF668, UBASH3A, PTPRM, ZNF540, DMC1, FBXL3, H3C12, RIPK1, ARRDC2, NEK2, FOXE1, DELE1, TONSL, RASD1, RHOQ, HNRNPA3, ZNF282, WT1, CFP, PHOSPHO1, VAV3,
ACVR2A, TYK2, PSMD10, EFNA4, HCK, CAP2, NEURL1B, CARNS1, SLC33A1, LGR5, LRRCC1, UBQLNL, ZNF585A, ZZEF1, OCRL, ZNF740, ZNF257, GP5, INPP5E, ZNF823, ZNF530, ANKRD42, HSPA1A, CHAD, H4C14,
ATP8A2, ZIM3, KIF23, ZNF384, BUB1B-PAK6, TEF, SOX3, NACC1, SLC9C2, XPO6, ZNF699, DYRK2, CCNI, PTPN14, FES, CCDC144A, PRDM9, PRDX4, R3HDM2, ATP8B4, HSF4, RGS14, MIB2, RAB14, GDF2,
ZNF280A, SREBF1, PAK3, DUSP28, FEM1A, SLC2A6, DUSP2, WDR38, ZNF789, TNS3, EXOC6B, ZNF444, MAPK6, BRD3, FKBP10, HKDC1, HOMEZ, WDR27, NHERF4, RAD21L1, ZNF674, EFNB2, GUCA1B, ZNF367, INHBB,
CAMKK1, RPS6KB2, PRKAR2A, WDR49, RRM2, AAK1, KIF5C, H3C6, PRR14L, ERBIN, BMP3, ACTR3C, CIB3, PLCH2, SASH3, ZNF136, TLR1, PTPDC1, ZNF793, UBE2U, TRIB3, IRAK4, FBXL6, GPS1, MAP3K19,
PTEN, EPHA1, RAC3, ZNF618, ZNF628, VEZF1, MAP3K8, LRRC40, ZXDC, AGO2, PLK3, ZNF597, ACTRT3, ZNF692, RGS1, SNX10, KCNH4, RAD9A, ADGRF2P, TRIB2, TRPA1, KCNH7, HNRNPC, ZNF571, PDZD2,
ZNF24, MEIOSIN, PKDCC, ACTL6B, PTPRC, CD180, ANKRD55, MCM9, ZNF177, PDPK1, APC, PTPN2, ZNF469, PLK4, CDC20B, FN1, ASF1A, ZNF285, IP6K1, GATA4, ZSCAN25, DOK7, CSNK1G3, HAAO, ECM2,
TRIL, ZXDB, POTEC, VDAC3, HECTD1, GUCA1C, HSD11B1, BTRC, LRRC24, SLC9A2, ASB5, MYH3, NHERF1, ERN1, SYNJ1, EPHA2, PLCL2, ZNF841, FKBP1B, HERC1, NOM1, ZXDA, NME9, DSTN, UBE2A,
SLC9B2, RBM34, ZNF304, PPP3R2, JUND, XPO5, NME8, ARFGEF2, GABPB1, ANKRD37, DYNC2H1, ACACB, PGLS, ZNF335, ASB11, COQ8B, CCNG1, DNAH11, MYL5, GLI2, RAB3IP, FOXJ2, ZNF182, TESC, LRCH3,
ZNF22, MCM3, WWTR1, H3-5, LRFN1, ZNF160, CAB39, ZNF91, WDR59, ZNF445, ZNF391, REST, HCN3, LRRC1, TGFBR1, ZNF790, MYL6B, DNAJA4, BIRC3, PPM1D, HARS1, PDK4, PPP4C, PPP5C, SRSF12,
MAZ, CDK8, ZNF107, PPP5D1P, ASB8, LINGO3, E2F1, ZNF517, NET1, HDAC9, ADGRA3, TRA2A, ACTG2, MTERF4, DRG1, ZFAT, CDC14B, CALB2, NHERF2, ACTRT2, EPHA8, PDK1, H4C3, UBE2N, ZNF446,
PEG3, MYO9A, ZNF439, TXNDC5, ZNF217, CIRBP, VASN, ZNF253, WEE2, SLIT3, H3C2, PPP3CC, ZFP91, LRRC49, LRRC8E, RLF, INS-IGF2, DCAF10, GALK1, CABP4, PNPLA7, ZNF669, ZNF366, HSPA4L, MEF2C,
UBE2E1, ZNF442, ZNF321P, DUSP22, ZNF358, GRB2, UBE2C, ZBTB43, ATP1A2, DDX3X, SLC9C1, CORO1B, ATMIN, PSMB10, DOK5, ATP8B1, ARF5, RNASEL, RPS6KC1, CIB4, H4C7, IGF2, ZNF844, RARG, CTNNB1,
YY1, STAT1, ZNF749, ZSCAN1, SLC35F2, RPL15, TAMALIN, ZBTB37, RERGL, CAB39L, RALGPS2, NME3, ZNF124, KLF9, REM2, ZNF716, PPP3R1, PODNL1, ZNF616, ZSCAN30, NME6, ZNF133, PTPRD, KIAA1586, OASL,
KLHDC10, LRRC3C, PPP2R2B, ZNF35, THAP1, SLC2A1, TRIB1, TMX1, ZNF562, SEPTIN3, DNAH7, RHOV, CALML5, FMN2, ZNF560, H4C5, LRRC30, LGR6, GFM1, SBDS, MYH6, ZBTB48, MRPL16, RGS18, ZNF621,
SLC9A9, RPL10, TAS1R2, GATA3, LRRC3B, PRKCD, HSP90AB1, ZNF780A, RHOD, WIZ, FBXO42, EGR2, RIT2, KCNIP2, WNT4, ZNF782, GRID2IP, RAB11FIP1, TNS2, DNAH8, ZNF33A, ZNF169, PPP3CA, CSNK1E, TBC1D30,
NME1-NME2, CEBPD, ZBTB14, CTCF, PPP2R5A, DBP, ZNF829, PAK1, MAP3K6, HCN4, FGR, LRRC4, HIP1R, DYNC1H1, MYO1D, ZNF641, SLC67A1, H6PD, ZNF569, ZNF558, EFCAB9, DNAAF11, PPEF2, ACVR2B, BRSK2,
CDK17, FAU, POTEE, CDKN2B, KIF18B, MYO3A, RND1, COA7, GP1BA, ZNF417, ZNF77, FOXD3, UBE2J1, ABHD12B, SOX18, DSTYK, MAGI2, RCBTB1, IQGAP3, MAMDC4, USP3, PPP2R3B, MLKL, TTN, NTF3,
SLC37A2, SIRT6, UPK2, ROM1, ZKSCAN7, BECN1, ANKRD36C, CAPS2, RGS20, RASL10A, KLF16, MOSPD1, LRRC56, CDC25B, VWA1, SIRT4, HECTD4, ZNF808, MYL4, IP6K3, IRAK3, DSG1, PRKAG1, BMP2, SYNPO2,
ACTL7B, ZNF222, FEM1B, ZNF66, VPS45, ZSCAN26, ZNF382, ANKRD18B, SOX1, PRDM14, MALRD1, LRRC52, SIX2, ZNF501, DUSP7, SLC47A1, PTPN6, ZNF646, RNF20, CEP78, ZSCAN5A, CDK3, ZNF835, CORO1A, PIGA,
NEDD4, ZSCAN12, HSP90AA1, YOD1, H3C7, TBC1D25, RAB25, FOXF2, HIP1, ZNF221, ZNF80, ZNF527, PIK3C2A, CELA3B, LRRC32, DROSHA, FOXI2, XAGE5, LRIT3, ZNF134, ZNF711, MST1R, PGM5, HECTD3, PIK3CD,
ZNF697, RICTOR, CDKN2D, WDR45B, PARD6G, ZNF524, ZFP14, SPOCK2, KIF20B, MAPK14, DVL2, SEPTIN12, ZNF497, SYNJ2BP, DERL1, ZNF780B, ZNF556, PDLIM2, GHR, IGF1, ZNF696, PRKAA2, SPOCK1, RASGRP1, ADGRL4,
TBKBP1, PPP1R3G, SRPK3, NIM1K, KLF7, LRRC53, ZNF138, STK38, AHI1, SIRT5, IP6K2, ZNF559, KLHDC2, ZNF652, INPP5B, ANKRD24, FBXW11, DICER1, EFNB1, ERP44, RHBDL3, EFCAB13, RALB, CFAP52, CDK13,
ZNF572, HIPK1, ZNF774, ACSL4, ZNF429, BOLA2, HNRNPCL2, WHRN, FBXL7, SNCAIP, RFXANK, CDKN2C, HGS, IPMK, KDM6A, PLEKHA5, RAB11A, HCN2, RAB11B, ZNF396, ASB15, ZNF462, ACTC1, ZNF729, ZNF550,
ZNF705G, CHADL, ASB16, LRRIQ1, ZNF574, LRRN4, BAZ2A, RHOT2, SH2D1B, SFRP4, ZBTB42, PLEKHA7, HIVEP3, CYTH1, MRPL44, ANKRD61, ZNF700, ULK1, ACTA2, SPOCK3, RPS6KA1, CYCS, ZNF454, ZNF638, SKP1,
IGFALS, LRRC2, ADGRA1, SHOC2, SMURF2, ZNF233, SOX21, SPAG5, H3-4, UBE2D2, UBR5, BAG3, ZNF324B, AK2, RAP2C, GDF6, SRMS, KCNH8, ZNF281, ZNF19, ZSCAN29, IGFBP7, CBL, FOXG1, ZNF768,
RAB2A, CETN2, ATP12A, CUL2, UBE2K, ANKRD16, SSH3, SNX30, PDLIM1, ACTR1B, KLF2, STYXL2, ZNF146, INVS, CREB1, ABI1, ZSCAN16, H4C15, MYL12B, HSP90B1, ANKHD1, TSSK6, ZNF157, RCC1L, NME4,
H4C13, SLC9A4, PTPRT, FANK1, PPM1E, SPATA21, PTPRN2, CDK6, FUT1, CDK4, LGR4, ZNF677, EPHA6, LRRC57, NTF4, ZNF561, MAP3K14, FOXN3, ZBTB5, FOXN4, CACNA1A, LRRC28, ZNF85, FKBP14, LRRK1,
GABPB2, HIC2, KLHL24, IKBKB, DNAH12, MCM7, PPP2CA, UBL4B, ATAD2B, ZFP82, PPP2R5D, DIS3L, ZNF771, ZNF579, ZNF500, EPHA5, FOXL1, WDR13, ZBTB21, NCS1, RFC4, ZNF213, ZNF761, CAPS, OSR1,
FOXS1, INSR, BAG6, EEF1A1, ZNF404, UBE2I, RAB12, RGS21, ZBTB2, CCNA2, TEP1, ZNF534, CALM1, PIAS1, SLC2A10, COQ8A, ZNF202, DNAH10, ZNF502, SRPK1, ORC1, NKPD1, OXSR1, ASB2, FKBP15,
IL16, ZNF496, CORO6, ZBTB40, ANK3, RAB2B, SOX5, ZNF724, BAD, ZBTB32, POTEB2, RPS6KB1, ROR2, BMPR2, GLIS2, ZIK1, PPM1L, ESPL1, DUSP10, SOD2, RYR1, ETNK2, EIF4G2, ZIM2, ZNF250,
KIF25, PRDX2, ZNF461, ZNF343, SLC9A7, RHOB, WDR48, SLC9B1, IGDCC3, GP9, ZNF451, ZBTB22, CABP2, ZNF251, LRRC39, DUSP3, E2F6, PDIA5, PPM1B, PLCB4, SP3, PLCH1, PPP1CC, IKZF4, ZNF397,
VDAC1, STK32C, E2F2, SNX7, AK7, ZNF512, ANKRD2, SPEG, ZNF689, LRRIQ4, BCL6B, ARRDC4, SCAND3, TAF6, FKBP7, LARP1B, PRELP, PIK3C3, DNAL1, ELMOD1, ATP7B, KLHDC9, MTOR, CBLC, EDF1,
FMN1, FOXD4L5, KCNIP1, ZBTB3, DOK4, ADCK1, SEC23A, ZFP57, PLCD1, DUSP15, SLC9A5, ZNF211, COL22A1, ZNF805, ZNF707, EPHB2, MTPAP, C10orf62, CLK4, ELP6, ASB14, IGSF10, TAF7, CAD, PSMB1,
TENT4B, SH2D1A, ZBTB18, UBASH3B, PRKAR1A, PGBD2, SEL1L, KSR1, BMPR1B, PPTC7, GPD1L, ARHGAP10, ZNF350, ARL1, EPHB4, ZNF473, FBXL22, ARL17A, PTPN20, LARP4, VAV1, RGS3, NEDD4L, KDM2B, PI4KA,
PPP1CB, ATP10D, WWP2, SEPTIN9, ACTR3B, FBXL16, REL, HSPH1, KDM5C, HACE1, GFI1, SNX1, CDC25A, OMD, DERL2, CAMKK2, ZNF778, SRF, ASB3, ZNF732, MKI67, CHEK1, CALN1, RTN4R, CASP7,
ARF3, SERGEF, INS, E2F8, PPP1R27, GAK, MYO1A, FOXD4L6, H3C13, ANKRD46, NWD1, ASB7, RASD2, FOXL2, CREBBP, ZNF426, TXNDC8, ZNF140, PARD3, SHANK1, FBXL12, ARMCX6, TRIM23, FKBP4, CDC34,
CDK16, ZNF30, CORO2A, CYTH3, ZNF132, HECTD2, EFNA2, LRFN2, MOSPD3, LRRN3, ZNF280C, CSNK1G2, AGRN, ZNF418, FKBP6, PPP1R16A, CHP2, RAB7B, SMG1, DIRAS1, UBE3C, NLK, ATP11A, ANKRD20A1, AFMID,
RECQL4, ZNF792, SAMSN1, MAPK11, NME7, RAPGEF1, MERTK, PRKAA1, DNHD1, ZSCAN20, PIM3, OS9, CALB1, ACVR1B, ARHGAP15, NKRF, ZNF880, ZNF205, ZNF12, HDAC11, SNX3, ZNF730, ANKRD65, ANK2, LINGO4,
OGN, WDR45, ERG, MAPK15, GALK2, PKLR, TACC3, ZNF718, PDK3, ZNF585B, CUL3, PRKCH, MET, PPP1R42, PAG1, ZKSCAN5, ELP1, XPO1, ZNF324, ANKRD20A3P, BIRC5, GET3, PATZ1, SLIRP, SCGN,
ZNF280D, ZNF264, AKT1, CCNF, MCM6, POTEI, CD4, RAD1, ZNF813, POMT1, PRDM8, RXFP1, ATF7, AURKA, ZNF273, RAP1B, EP300, ZNF20, ZNF219, TNKS2, ZSCAN10, FOXA3, ABI2, EMILIN3, PIK3C2B,
CCNB2, ZNF770, SGO1, HDAC6, NPC1, MYL6, LLGL2, PKMYT1, ASB4, ABHD12, CETN1, OGT, ZNF836, TRAP1, GDF5, EPYC, ABHD17B, KIF11, NAP1L6P, ZNF605, JAK2, DSCC1, ZNF595, LRRC8A, PRKAB1,
SLC37A3, CSNK1D, ZNF32, ZNF229, GET1, RAB42, ZSCAN5C, UGP2, ZNF671, ZNF436, ASB18, TIMELESS, ZNF575, ELMOD3, RAB7A, LRWD1, TRIP12, ZNF783, CSNK1A1L, PKN2, SCRIB, RBL1, PRDM5, ANKFY1, SCGB2B2,
TENT2, WWC3, LRRC70, UBQLN4, VRK3, RTN4RL2, ATP5F1A, EFL1, SRPK2, KIF5B, TXNIP, NOX4, RREB1, WDR90, FBXL19, LRRC69, SIN3A, DDX1, TPBGL, CORIN, KAT2B, PSD2, NELL2, ZNF135, VAC14,
STK39, GRIP1, CASKIN2, SLC2A11, STRADA, ZNF74, ZNF226, NRROS, STK38L, ILKAP, LRFN4, NOL9, SLC12A2, STK11, ZBTB41, ZNF354B, OPTC, HNRNPA2B1, ZNF615, FRS2, ZKSCAN8, HSPA12B, FBXO39, MTPN, SIL1,
MUSK, HSPA5, MEF2A, BRD1, UBE2S, TNS1, H3-3A, ZNF274, FXN, ZBTB7B, PTPRG, UTF1, NPC1L1, CSNK2A2, ARL11, DUSP6, ANKDD1A, UCKL1, SP1, RIPK2, YWHAE, LRCH4, PRKX, DUSP1, MYL2,
DLG5, PTPN3, RGS10, USP32, PI3, SLC2A9, CPLANE2, RAB4B, ILK, ANKRD62, PRKCZ, ZNF260, SEC23B, LRRC46, UBE2W, PRKACB, AMH, SLC11A1, ZNF672, PRKAB2, ZNF875, FKBP8, PPP1R3B, ITCH, ANKRD18A,
ZNF410, LRRC63, PAK2, H3C1, KIF22, OMG, ZNF518B, ASB12, FOS, MAP2K4, LARP1, KLF13, PCP2, DVL3, BCKDK, RAB39B, MYO1B, PPP2CB, ZNF57, PFKFB3, ZNF490, DCLRE1C, ANKRD60, EHMT2, DUSP9,
ANKRD17, RGS12, VWA7, ZNF394, PEX11B, HSFX1, PLCB3, ZNF516, CDK14, ZNF736, PEX11G, TGFB1, CORO1C, ABI3, MAGIX, AMHR2, SEL1L3, WDR5B, LRFN5, UBQLN2, GEM, PIK3CA, FKBP1A, ZNF625, ZNF41,
AREL1, CCNJL, ZNF227, EXOC7, IQSEC2, RASGRF2, H4C12, ZNF236, PPP1R12B, MAP2K5, ANKRD35, ZNF93, HARS2, ATP2C2, CCNE2, POTEG, ZNF92, PELO, KLF8, RHOG, PTK6, MAP3K10, DERL3, KLF17, ZNF37A,
LIMK2, IL1RAP, ZBTB47, PPM1K, MOS, SLC47A2, FOXJ1, ZNF658, PAN3, HDAC2, KCNH1, TAF7L, GTF2A2, STK32B, ZNF623, ZSCAN22, ANKEF1, PDIK1L, ZNF665, H3C4, ANKRD30A, MAGI1, AK4, AXIN1, ZFP92,
ZNF626, CDK1, DPP3, RHOBTB1, ANKRD9, TRNAU1AP, ZNF71, ZNF337, TRA2B, ACSL3, LRRC55, LRRD1, ATP11C, TBK1, ZSCAN4, ZNF688, MRPL36, DSG4, TANC1, ZNF695, ZNF268, SLC2A13, NFIL3, TRAPPC9, TXNDC16,
PPP2R3C, CTCFL, SNX8, ASF1B, ZBTB35, KERA, TRAF7, RGS8, ZNF106, ABHD17A, ACTR8, JAK3, FZR1, DYRK4, RGS9, PIK3R4, SLC9A3, RIPK3, FIZ1, WAS, ROS1, ZBTB1, CA2, ANKMY2, BRPF1,
ZNF675, TRIP10, ZNF582, SHC2, FOXO4, ANKS1A, PIK3C2G, DUSP23, QPRT, FOXM1, ZNF316, ZNF443, CASKIN1, EGR4, ZIC4, ZNF564, RNF185, ATP10B, ACTL8, CLIP4, STK35, ATP13A5, RHOT1, NUMB, DRC3,
GRTP1, ZNF831, LRR1, SMURF1, MAP2K2, CLK2, NGF, CDC42BPB, ZNF479, HLF, HSPA14, ZNF726, EPS15L1, LRRC7, PPP2R2D, CDC42BPA, KLF3, WDR88, SIGLEC1, RAP2B, ZNF525, ANKS4B, C1S, DUOX1, USH1G,
BMPR1A, RGS7, H3C8, MYO1C, ATP8B2, TLR9, LRRC3, PHIP, ZNF467, ZNF613, ZNF566, DVL1, ZNF302, GDF7, ATG4B, SIN3B, LRRK2, SLC33A2, ZFAND4, BPTF, ZNF519, ZNF484, GTF3C2, CDK12, PTPN13,
DNAH1, ZNF648, UBE2R2, ZNF208, CLXN, SOX7, SIK1, WDR64, RABL2A, ATP1A4, HASPIN, ZNF843, CLPB, RRAD, PHF2, PODN, NODAL, ATR, ACTR2, SLC37A4, JUP, SNX11, SIK2, TUT7, RGS4,
TCF20, ZKSCAN1, ZNF845, LINGO2, ZNF75A, FKBP9, TBCK, SHC4, GSK3A, MAPK12, CCNI2, KIF20A, LAT, YWHAQ, IGF1R, RASGRP2, ZKSCAN3, ZNF181, ARL5B, DMPK, PGBD1, CDK2, ZNF547, TTBK2, LXN,
MAPK3, ZFPM2, E2F7, RAB39A, ZKSCAN2, ACTR10, LRIG1, CAPSL, PSMB7, CYTH2, RNF8, ZNF812P, ZNF28, ZNF148, ACTG1, NF1, ATG4C, ZNF746, RCVRN, ZNF283, NME5, ZNF311, DYRK1A, FOXR1, ATF2,
AKT3, PPP3CB
